normal growth on menadione
Schizosaccharomyces pombe, PomBase single-locus phenotype annotations

A phenotype in which vegetative cell population growth is normal (i.e. indistinguishable from wild type) in a medium containing menadione.

Identifier: FYPO:0002691
Synonyms: normal cell population growth in presence of menadione; normal cell population growth on menadione; normal vegetative cell population growth on menadione
Parent terms: is a normal vegetative cell population growth

Genes whose perturbation gives this phenotype (11):
- ctt1 (catalase A): ctt1delta (deletion, cell growth assay) PMID:16428309
- egt1 (ergothioneine biosynthesis protein Egt1): egt1delta (deletion, cell growth assay) PMID:27005325
- gcs1 (glutamate-cysteine ligase Gcs1): gcs1delta (deletion, cell growth assay) PMID:16428309
- mxr1 (peptide methionine sulfoxide reductase): mxr1delta (deletion, cell growth assay) PMID:24118096
- mxr2 (peptide-methionine (R)-S-oxide reductase Mxr2): mxr2delta (deletion, cell growth assay) PMID:24118096
- pcs2 (phytochelatin synthetase): pcs2delta (deletion, cell growth assay) PMID:27005325
- prl46 (Schizosaccharomyces specific protein): prl46delta (deletion, cell growth assay) PMID:32594847
- rpb9 (DNA-directed RNA polymerase II core subunit Rpb9): rpb9-1-74 (partial_amino_acid_deletion, Not assayed or wild type, cell growth assay) PMID:33775921
- sod1 (superoxide dismutase Sod1): sod1delta (deletion, cell growth assay) PMID:16428309
- sod2 (manganese superoxide dismutase): sod2-K126R (amino_acid_mutation, Not assayed or wild type, cell growth assay) PMID:21295010; sod2-K48R (amino_acid_mutation, Not assayed or wild type, cell growth assay) PMID:21295010; sod2-K68R (amino_acid_mutation, Not assayed or wild type, cell growth assay) PMID:21295010; 35 more
- trx2 (thioredoxin Trx2): trx2delta (deletion, cell growth assay) PMID:18758731
